GO Cellular Component 2018
Organism: Saccharomyces cerevisiae
Source: YeastEnrichr
Each entry lists genes annotated to a Gene Ontology cellular component.

kinesin complex (GO:0005871): VIK1, CIN8, KIP3, CIK1, KAR3, SMY1, KIP2, KIP1
Golgi cis cisterna (GO:0000137): ANP1, GOT1, OCH1, FAR3, GEA1, GEA2
COPI vesicle coat (GO:0030126): COP1, SEC27, SEC26, RET2, SEC28, RET3, GLO3, SEC21
anchored component of plasma membrane (GO:0046658): DFG5, HOF1, DCW1, NCW2, YPS1, YPS3
transcription factor TFIIIC complex (GO:0000127): TFC8, TFC7, TFC6, TFC4, TFC3, TFC1
Golgi medial cisterna (GO:0005797): ECM30, GNT1, VPS74, GOS1, GDT1, GEF1, SAC1
nuclear origin of replication recognition complex (GO:0005664): ORC6, SIR3, ORC5, ORC2, ORC1, ORC4, ORC3
ribose phosphate diphosphokinase complex (GO:0002189): PRS3, PRS2, PRS5, PRS4, PRS1
nuclear mitotic cohesin complex (GO:0034990): PDS5, SMC1, IRR1, MCD1, SMC3
dynactin complex (GO:0005869): JNM1, ARP10, NIP100, LDB18, ARP1
nuclear condensin complex (GO:0000799): YCS4, TFC3, YCG1, SMC4, BRN1, SMC2
NuA3 histone acetyltransferase complex (GO:0033100): NTO1, PDP3, TAF14, YNG1, EAF6, SAS3
NuA3a histone acetyltransferase complex (GO:1990467): NTO1, TAF14, YNG1, EAF6, SAS3
NuA3b histone acetyltransferase complex (GO:1990468): NTO1, PDP3, TAF14, EAF6, SAS3
PAS complex (GO:0070772): VAC14, ATG18, VAC7, FAB1, FIG4
AP-1 adaptor complex (GO:0030121): APS1, LAA1, APL4, APL2, APM1, APM2
nuclear MIS12/MIND complex (GO:0000818): DSN1, MIF2, MTW1, NSL1, NNF1
BLOC-1 complex (GO:0031083): CNL1, VAB2, BLS1, KXD1, SNN1, BLI1
Golgi trans cisterna (GO:0000138): ECM30, SFT2, SFT1, OPT2, SWH1, FAR11
Set1C/COMPASS complex (GO:0048188): BRE2, SWD3, SWD2, SWD1, SDC1, SHG1, SET1, SPP1
MICOS complex (GO:0061617): MIC19, MIC27, MIC26, MIC12, MIC10, MIC60
U2-type post-mRNA release spliceosomal complex (GO:0071008): NTR2, SYF2, SPP382, SYF1, CLF1
trans-Golgi network transport vesicle (GO:0030140): CCC2, BCH2, DNF3, CHS6, BUD7
TRAPPIII protein complex (GO:1990072): TRS33, TRS23, TRS20, TRS31, TRS85, BET5, BET3
extrinsic component of fungal-type vacuolar membrane (GO:0097042): SEA4, NPR2, NPR3, RTC1, IML1, MTC5, SEH1
outer plaque of spindle pole body (GO:0005824): SPC98, HSL7, SPC97, TUB4, CNM67, SPC72
Piccolo NuA4 histone acetyltransferase complex (GO:0032777): YNG2, SAS4, SAS5, SAS2, SAS3, ESA1, EPL1
Cul8-RING ubiquitin ligase complex (GO:0035361): RTT107, MMS22, HRT1, MMS1, RTT101
vacuolar transporter chaperone complex (GO:0033254): VTC1, VTC2, VTC3, VTC4, VTC5
perinuclear endoplasmic reticulum (GO:0097038): DPL1, AIM14, ATG39, ICE2, LRO1, OSH3
CHRAC (GO:0008623): YPL216W, DLS1, ISW2, ITC1, DPB4
meiotic spindle pole body (GO:0035974): ADY4, SPO21, NDJ1, SPO74, MPC54
tRNA methyltransferase complex (GO:0043527): GCD10, TRM11, TRM112, GCD14, TRM82, TRM8
nuclear cohesin complex (GO:0000798): PDS5, SMC1, REC8, IRR1, MCD1, RAD61, SMC3
phagophore (GO:0061908): ATG3, ATG18, ATG1, ATG16, ATG2, ATG9, ATG5
U4 snRNP (GO:0005687): SMD1, SME1, SMX2, PRP31, SMD3, SMB1
nuclear proteasome complex (GO:0031595): RPN5, RPT5, RPT6, RPT3, RPT4, RPT1, RPT2
lysosome (GO:0005764): YPT7, YPF1, GTR1, GTR2, SFK1
mitotic spindle pole body (GO:0044732): DAD2, DAD1, ASK1, BFA1, BUB2, DAM1
nuclear telomere cap complex (GO:0000783): CDC13, RIF2, TEN1, STN1, RIF1, RAP1
